Compound: PD231823
Species: Homo sapiens
Database: Probes & Drugs

Targets (6):
- FFP: biochemical pActivity 4.3
- KMT2A (lysine methyltransferase 2A): biochemical pActivity 5.4
- MEN1 (menin 1): biochemical pActivity 5.4
- NPC1 (NPC intracellular cholesterol transporter 1): biochemical pActivity 6.2
- RAB9A (RAB9A, member RAS oncogene family): biochemical pActivity 6.15
- RORC (RAR related orphan receptor C): biochemical pActivity 5.72
